'de novo' UMP biosynthetic process
Escherichia coli K-12, Gene Ontology annotations

The chemical reactions and pathways resulting in the formation of UMP, uridine monophosphate, starting with the synthesis of (S)-dihydroorotate from bicarbonate; UMP biosynthesis may either occur via reduction by quinone, NAD+ or oxygen.

Identifier: GO:0044205
Synonyms: 'de novo' UMP biosynthesis
Parent terms: is a UMP biosynthetic process
Aspect: biological process
Evidence codes: IBA biological aspect of ancestor; IEA electronic annotation

Genes annotated directly (1):
- pyrF (orotidine-5'-phosphate decarboxylase): involved in, IEA; IBA

Genes annotated directly: involved in, IEA (6):
pyrC pyrD carB carA pyrB pyrE
